# TG(18:0/20:2n6/22:5(4Z,7Z,10Z,13Z,16Z))

Organism: Homo sapiens
Source: Harmonizome dataset HMDB Metabolites of Enzymes
Set type: metabolite
Association: protein-metabolite associations by manual literature curation
Measurement: association by literature curation

Genes (34):
- APOA1 (apolipoprotein A1)
- APOA4 (apolipoprotein A4)
- APOA5 (apolipoprotein A5)
- APOB (apolipoprotein B)
- APOC3 (apolipoprotein C3)
- APOE (apolipoprotein E)
- CD36 (CD36 molecule (CD36 blood group))
- CEL (carboxyl ester lipase)
- CES1 (carboxylesterase 1)
- CETP (cholesteryl ester transfer protein)
- CPT1A (carnitine palmitoyltransferase 1A)
- CPT1B (carnitine palmitoyltransferase 1B)
- CPT2 (carnitine palmitoyltransferase 2)
- DGAT1 (diacylglycerol O-acyltransferase 1)
- DGAT2 (diacylglycerol O-acyltransferase 2)
- LIPA (lipase A, lysosomal acid type)
- LIPC (lipase C, hepatic type)
- LIPE (lipase E, hormone sensitive type)
- LIPF (lipase F, gastric type)
- LIPG (lipase G, endothelial type)
- LPL (lipoprotein lipase)
- MGLL (monoglyceride lipase)
- MOGAT1 (monoacylglycerol O-acyltransferase 1)
- MOGAT2 (monoacylglycerol O-acyltransferase 2)
- MOGAT3 (monoacylglycerol O-acyltransferase 3)
- MTTP (microsomal triglyceride transfer protein)
- P4HB (prolyl 4-hydroxylase subunit beta)
- PLB1 (phospholipase B1)
- PNLIP (pancreatic lipase)
- PNLIPRP1 (pancreatic lipase related protein 1)
- PNLIPRP2 (pancreatic lipase related protein 2 (gene/pseudogene))
- PNPLA3 (patatin like domain 3, 1-acylglycerol-3-phosphate O-acyltransferase)
- PNPLA4 (patatin like domain 4, phospholipase and triacylglycerol lipase)
- SLC27A1 (solute carrier family 27 member 1)

Link: http://www.hmdb.ca/metabolites/HMDB45146
